Curated Gene Ontology annotations of one organism
Evidence codes: EXP inferred from experiment; IDA direct assay

saponin metabolic process (biological process, GO:0016134)
- UGT73C11 (UDP-glycosyltransferase 73C11): involved in, IDA PMID:23027665
- UGT73C10 (UDP-glycosyltransferase 73C10): involved in, IDA PMID:23027665
- CYP72A552 (Cytochrome P450 72A552): involved in, IDA PMID:30661245
- UGT73C25 (UDP-glycosyltransferase 73C25): involved in, IDA PMID:29603041
- CYP716A81 (Beta-amyrin 28-monooxygenase): involved in, IDA PMID:29603041; involved in, IDA PMID:26333142
- UGT1 (UDP-glycosyltransferase 1): involved in, IDA PMID:23027665
- UGT73C12 (UDP-glycosyltransferase 73C12): involved in, IDA PMID:23027665
- UGT73C13 (UDP-glycosyltransferase 73C13): involved in, IDA PMID:23027665

triterpenoid biosynthetic process (biological process, GO:0016104)
- LUP5 (Beta-amyrin synthase 1): involved in, IDA PMID:29603041; involved in, IDA PMID:26333142

UDP-glucosyltransferase activity (molecular function, GO:0035251)
- UGT73C11: enables, IDA PMID:23027665
- UGT73C10: enables, IDA PMID:23027665
- UGT1: enables, IDA PMID:23027665
- UGT73C12: enables, IDA PMID:23027665
- UGT73C13: enables, IDA PMID:23027665

beta-amyrin 28-monooxygenase activity (molecular function, GO:0102373)
- CYP716A81: enables, EXP PMID:29603041; enables, EXP PMID:26333142

beta-amyrin synthase activity (molecular function, GO:0042300)
- LUP5: enables, IDA PMID:26333142; enables, IDA PMID:29603041

glucosyltransferase activity (molecular function, GO:0046527)
- UGT73C25: enables, IDA PMID:29603041

oxidoreductase activity, acting on paired donors, with incorporation or reduction of molecular oxygen, reduced flavin or flavoprotein as one donor, and incorporation of one atom of oxygen (molecular function, GO:0016712)
- CYP72A552: enables, IDA PMID:30661245
- CYP716A81: enables, IDA PMID:26333142; enables, IDA PMID:29603041

Organism: Barbarea vulgaris
